Organism: Homo sapiens
Source: GeneSigDB
Tissue: Mesenchymal Stem Cells
Study organism: Human
Platform: RT-PCR
Source paper: PMID 18356575, Table1a1

Genes (20):
- ALDH1A1 (aldehyde dehydrogenase 1 family member A1)
- ALDH2 (aldehyde dehydrogenase 2 family member)
- BMP2 (bone morphogenetic protein 2)
- CCND2 (cyclin D2)
- CDC42 (cell division cycle 42)
- CXCL12 (C-X-C motif chemokine ligand 12)
- DTX2 (deltex E3 ubiquitin ligase 2)
- DVL1 (dishevelled segment polarity protein 1)
- FGF2 (fibroblast growth factor 2)
- FRAT1 (FRAT regulator of Wnt signaling pathway 1)
- FZD1 (frizzled class receptor 1)
- GJA1 (gap junction protein alpha 1)
- GJB2 (gap junction protein beta 2)
- HDAC2 (histone deacetylase 2)
- IGF1 (insulin like growth factor 1)
- JAG1 (jagged canonical Notch ligand 1)
- KAT8 (lysine acetyltransferase 8)
- MYC (MYC proto-oncogene, bHLH transcription factor)
- NOTCH2 (notch receptor 2)
- PPARD (peroxisome proliferator activated receptor delta)

Signature: MesenchymalStemCells_Rider08_22genes
Table 1. Stem cell self-renewal and maintenance gene expression in bone marrow-derived mesenchymal stem cells (BMSCs) and adipose-derived mesenchymal stem cells18 of which were in the AMSCs  including the important positive regulators of the Wnt pathway FRAT1 and the Wnt receptor Frizzled 1; the cell cycle regulators FGF2  Myc  CDC42  and cyclin D2; and the self renewal markers Myst1 and HSPA9b; Significantly different expression Genes that are overexpressed in the BMSCs are NOTCH2  CXCL12  GJA1  and JAG1 
